Organism: Homo sapiens
Source: Enrichr library DepMap CRISPR GeneDependency CellLines 2023
Set type: genes whose CRISPR knockout reduces the fitness of a cancer cell line
Resource: https://depmap.org/

Genes (573):
AASDHPPT, ACAP2, ACD, ACTR5, ADAT2, ADAT3, ADSS2, AHR, AIFM1, AK1, ALDOC, ANKRD36, ANKRD49, ANKRD65, ARF1, ARF6, ARHGEF7, ARID1A, ARL10, ARNT, ARPC2, ASH1L, ASH2L, ATP5ME, ATP5MG,
ATP5PF, ATP5PO, ATP6V0E1, B3GNT2, BAP1, BARD1, BCS1L, BECN1, BET1, BGLAP, BLM, BMPR1A, BRAP, BRAT1, BRCA1, BRK1, C18ORF21, C1D, C8orf33, C9orf78, CAB39, CACNB3, CAD, CAMLG, CAND1,
CBY1, CCDC137, CD2BP2, CD46, CD55, CDIN1, CDK10, CDK6, CDK8, CDX2, CEND1, CENPO, CENPP, CEP135, CEP295, CEP350, CEP43, CEP97, CERS2, CFDP1, CHMP1A, CIRSR, CIT, CNOT11, CNOT2,
CNOT7, COA5, COA6, COA7, COASY, COIL, COQ2, COQ3, COQ5, COX15, COX4I1, COX5B, COX6C, CPD, CR1L, CREBBP, CRX, CTBP2, CTC1, CTDNEP1, CTNNB1, CTRB2, CUL2, CWC25, CYB5R4,
CYC1, CYS1, DDA1, DDX1, DHODH, DHX35, DICER1, DLD, DLST, DNAAF5, DNAJA1, DNAJB6, DNAJC13, DNLZ, DOCK5, DOCK6, DOLK, DPM1, DPY30, DRAP1, DROSHA, DYNC1LI2, DYRK1A, EEF1A1, EFR3A,
EIF2AK4, EIF3L, ELF3, ELOF1, EMC1, EMC6, ENO1, ENSA, EPOP, ESCO2, EXOC2, EXOC8, FAAP20, FAAP24, FAF2, FAM50A, FAM91A1, FARS2, FBXL6, FCGR1A, FERMT1, FKBP1A, FUBP1, FUT1, FUT4,
GATC, GCN1, GET1, GFM1, GFUS, GGN, GLMN, GMDS, GMNN, GPAT2, GSDMA, GTF2I, GUCA2A, H2AC7, H2AC8, H2BC14, H2BC18, H2BC3, H3-4, H3C1, H3C3, H4C2, H4C5, HAPLN2, HAPSTR1,
HARS2, HCFC1R1, HEMK2, HK2, HMGN1, HNF1B, HSBP1, HSD17B10, HSF1, HSF5, HSP90AA1, HSPA14, HUS1, ICE2, IDH3A, IER3IP1, IL9R, ILK, IMPDH2, INTS10, INTS14, INTS15, INTS4, IPPK, IQGAP3,
IRF2BP2, ISCA1, ISYNA1, ITPK1, JAK1, KATNB1, KCTD10, KDM8, KDSR, KIF14, KIF18B, KIFBP, KLF16, KLF5, KMT2D, KMT5B, KNTC1, KRABD5, KRAS, KRT33A, KRT8, KRTAP10-1, KRTAP21-1, KRTAP4-9, KRTAP5-3,
LCE1B, LCE1F, LCE2C, LCE3C, LCN8, LEMD3, LIAS, LMNA, LRRC37A2, LRRC37A3, LSM14A, LTB4R, MAEA, MAP1LC3B, MARCHF5, MARCHF9, MARK2, MCMBP, MCTS1, MDM2, MDM4, MEAF6, MED10, MED19, MED7,
METTL1, MGAT1, MGAT2, MIB1, MNT, MRE11, MRPL11, MRPL12, MRPL15, MRPL16, MRPL17, MRPL18, MRPL19, MRPL23, MRPL28, MRPL3, MRPL40, MRPL47, MRPL48, MRPL50, MRPL54, MRPS15, MRPS17, MRPS18B, MRPS2,
MRPS25, MRPS26, MRPS27, MRPS30, MRPS31, MRPS35, MSL1, MT2A, MTCH2, MXRA7, MYBL2, MYSM1, MZF1, NAA30, NAA35, NAF1, NAGPA, NAMPT, NBPF3, NCKAP1, NCOA6, NDUFA1, NDUFA10, NDUFA2, NDUFA6,
NDUFA8, NDUFAF4, NDUFB1, NDUFB11, NDUFB2, NDUFB4, NDUFB5, NDUFB6, NDUFC1, NDUFS1, NDUFS2, NDUFS7, NFRKB, NIPBL, NMNAT1, NPEPPS, NPM1, NPRL2, NR2C2AP, NRBF2, NSMCE1, NSMCE2, NSMCE4A, NSUN4, NXT1,
OR10A4, OR1E2, OR2T2, OR4C46, OR6C6, OR7G2, ORC3, OST4, PAQR6, PARD3, PARD6B, PARS2, PCM1, PCNT, PDCD5, PDCD6IP, PDCL, PDLIM7, PDPR, PDSS1, PDZK1, PFDN4, PGM3, PHF23, PIGH,
PIGL, PIGM, PIGS, PIGU, PIGV, PIGW, PIK3CA, PIK3R1, PIK3R4, PMM2, PMVK, POLE3, POLE4, POLG2, POLR1G, POT1, PPCDC, PPCS, PPM1D, PPME1, PPP1R35, PPP2R2A, PRAMEF18, PRAMEF20, PRDM10,
PRKCI, PRKCZ, PRKRIP1, PSME3, PSMG1, PTAR1, PTBP1, PTCD1, PTEN, PTK2, PTMS, PTTG1, PUM1, PXN, QRSL1, RAB10, RAB11A, RAB35, RAB6A, RAB7A, RABIF, RABL2A, RANBP3, RARS2, RB1CC1,
RBM10, RBSN, RCC1L, RCE1, RCOR1, RDM1, REM1, RFK, RHOXF2, RHPN1, RIC8A, RILP, RMI2, RNASEH2C, RNASEK, RND1, RNF11, RNF40, RPIA, RPL13A, RPL15, RPL21, RPL23A, RPL35A, RPL36A,
RPL6, RPL7L1, RPS10, RPS2, RPSA, RRAGA, RRAGC, RRN3, RSAD1, RSPH9, RTTN, SAMD4B, SCG5, SDHA, SDHAF2, SDHB, SEPHS1, SERINC4, SET, SETD5, SFTA2, SHOC2, SIGLEC11, SLC25A26, SLC27A5,
SLC35C1, SLC39A10, SLC3A2, SLC5A3, SLC7A5, SLMAP, SMARCA4, SMARCC1, SMARCD1, SMG1, SNRPD3, SPECC1L, SPICE1, SPTSSA, SREK1, SRSF9, SSH2, STAG2, STIP1, STK11, STN1, STXBP3, SUCLG1, SUMO2, SYT5,
TACC3, TADA3, TAF1D, TAF9, TBC1D31, TCERG1, TCF7L2, TEDC2, TEFM, TEN1, TENT4B, TEPSIN, TGFBR1, TGIF1, THAP5, THOC6, THRAP3, TIPRL, TKT, TMEM127, TMT1A, TOMM70, TOX4, TP53BP2, TP53I13,
TPK1, TPRKB, TRIM28, TRIM43, TRIM61, TRIT1, TRMT10C, TSC1, TSC2, TSLIG3B, TTC14, TUBB4B, TUBD1, TUBE1, TUFM, UBA5, UBE2A, UBE2H, UBE2J2, UBE2Z, UBE3D, UFC1, UFL1, UFM1, UGP2,
UMPS, UNC119, UNC45A, UQCC1, UQCC2, UQCC3, UQCR10, UQCRB, UQCRQ, USB1, USE1, UVRAG, UXS1, VEZT, VMA21, VOPP1, VPS16, VPS29, VPS45, VPS4A, VPS4B, VTI1B, WAC, WASF2, WBP4,
WDR36, WDR48, WDR70, WDR73, WHR1, WRAP73, XRCC1, XRCC2, YAP1, YEATS2, ZBTB12, ZC3H3, ZFAND5, ZFC3H1, ZFX, ZNF236, ZNF284, ZNF479, ZNF587, ZNF593, ZNF696, ZNHIT1, ZWILCH

Gene list: AGS
